# TG(18:1(11Z)/o-18:0/18:3(9Z,12Z,15Z))

Organism: Homo sapiens
Source: Harmonizome dataset HMDB Metabolites of Enzymes
Set type: metabolite
Association: protein-metabolite associations by manual literature curation
Measurement: association by literature curation

Genes (34):
- APOA1 (apolipoprotein A1)
- APOA4 (apolipoprotein A4)
- APOA5 (apolipoprotein A5)
- APOB (apolipoprotein B)
- APOC3 (apolipoprotein C3)
- APOE (apolipoprotein E)
- CD36 (CD36 molecule (CD36 blood group))
- CEL (carboxyl ester lipase)
- CES1 (carboxylesterase 1)
- CETP (cholesteryl ester transfer protein)
- CPT1A (carnitine palmitoyltransferase 1A)
- CPT1B (carnitine palmitoyltransferase 1B)
- CPT2 (carnitine palmitoyltransferase 2)
- DGAT1 (diacylglycerol O-acyltransferase 1)
- DGAT2 (diacylglycerol O-acyltransferase 2)
- LIPA (lipase A, lysosomal acid type)
- LIPC (lipase C, hepatic type)
- LIPE (lipase E, hormone sensitive type)
- LIPF (lipase F, gastric type)
- LIPG (lipase G, endothelial type)
- LPL (lipoprotein lipase)
- MGLL (monoglyceride lipase)
- MOGAT1 (monoacylglycerol O-acyltransferase 1)
- MOGAT2 (monoacylglycerol O-acyltransferase 2)
- MOGAT3 (monoacylglycerol O-acyltransferase 3)
- MTTP (microsomal triglyceride transfer protein)
- P4HB (prolyl 4-hydroxylase subunit beta)
- PLB1 (phospholipase B1)
- PNLIP (pancreatic lipase)
- PNLIPRP1 (pancreatic lipase related protein 1)
- PNLIPRP2 (pancreatic lipase related protein 2 (gene/pseudogene))
- PNPLA3 (patatin like domain 3, 1-acylglycerol-3-phosphate O-acyltransferase)
- PNPLA4 (patatin like domain 4, phospholipase and triacylglycerol lipase)
- SLC27A1 (solute carrier family 27 member 1)

Link: http://www.hmdb.ca/metabolites/HMDB49695
